# Gsx1 (GS homeobox 1)

Organism: Mus musculus
Source: DoRothEA, low-confidence levels D and E
Confidence scale: A (highest, curated) to E (lowest, predicted from motifs or co-expression)

Confidence E, positive mode of regulation (420):
4930453N24Rik, 4933411K16Rik, Aamdc, Aasdh, Aasdhppt, Abi1, Abra, Acad8, Adam2, Adgrg7, Ahcyl2, Ahdc1, Aifm1, Ak6, Alg8, Alkbh5, Anapc4, Ank3, Ankrd17, Anks1, Ankub1, Apbb1ip, Apbb3, Apc, Aptx,
Arhgef12, Art4, Atf3, Atm, Atp6ap1l, Axdnd1, B3galnt1, BC035947, BC055324, Brd3, Brf1, Bst2, Btbd8, Bzw1, Cacnb2, Calcoco1, Camk1g, Capn7, Capza2, Card10, Ccdc180, Ccnb2, Ccnb3, Ccnj, Ccpg1,
Cdh18, Cdh26, Cep126, Cep85l, Cfap144, Cfap300, Cga, Chd9, Chsy1, Cmtm4, Cnot1, Cog3, Coil, Col18a1, Col4a6, Commd5, Cpn1, Cpne4, Cracdl, Cripto, Crisp2, Cryzl1, Cxcl9, Cyp4f14, Cyp4f15,
Cyp4f40, Cyren, Daam2, Dapl1, Dcaf5, Ddx11, Ddx20, Ddx42, Defb14, Depdc1a, Dhrs7, Dhrs9, Dmd, Dnah2, Dnajb4, Dnd1, Dsg3, Dst, Dus4l, Dusp7, Dzip3, Ebpl, Eef1akmt1, Eif3e, Eif3f,
Eif4g1, Eif4g3, Elmo1, Elmod1, Enpp1, Epdr1, Erich3, Ermard, Ermardl2, Esr2, Exoc5, F9, Fabp7, Fam217a, Fam98a, Fbxo9, Fetub, Fgl1, Flg, Frg2f1, Frmd3, Frmd7, Fstl1, Fut1, Fxyd2,
Fxyd6, Fyn, Gatad1, Gatad2b, Gigyf2, Gjd2, Gnpnat1, Golga4, Gpatch2l, Gpd2, Gpr39, Gprc5c, Gria2, Gspt2, Gtf3c2, Gucy2e, H2bc14, H4f16, Hapln1, Hcrt, Hdac1, Higd2a, Hipk1, Hnrnpc, Hspb3,
Ice2, Ing1, Insc, Ints3, Jhy, Kansl1l, Kctd15, Klhl34, Klrb1, Klrb1a, Klrb1b, Klrb1c, Klrb1f, Kpna1, Kpna2, Krt6a, Krt6b, Krtap1-5, Krtap15-1, Krtap3-2, Krtap3-3, Lair1, Lancl3, Lrig1, Lrrc74a,
Ltv1, Lxn, Lysmd1, Lysmd3, Macroh2a2, Maea, Mael, Mak, Manea, Map1lc3a, Mapk10, Mark3, Mast4, Med19, Mepe, Mgat4c, Mindy2, Mms19, Mok, Morc4, Mospd2, Mrgpra1, Mrgpra2a, Mrgpra2b, Mrgpra3,
Mrgpra4, Mrgpra6, Mrgpra9, Mrgprb1, Mrgprb2, Mrgprb3, Mrgprb4, Mrgprb5, Mrgprb8, Mrgprx1, Mrgprx2, Mrps33, Msi2, Msx2, Mt4, Mthfd2l, Mtmr1, Mybpc1, Myof, Natd1, Ndnf, Ndufaf7, Nexn, Nfat5, Nhej1,
Nhsl3, Nipsnap3b, Nmu, Npepps, Npvf, Nrbp1, Nrep, Nt5c1b, Odad2, Opa3, Or2j3, Or4k1, Or5h17, Or5h18, Or5h19, Or5h22, Or5h23, Or5h25, Or5h26, Or8a1, Or8a1b, Or8i2, Or9q2, Osbpl7, Otogl,
Otx2, Parp12, Parpbp, Pbx3, Pcdh10, Pcdha5, Pcid2, Pcmt1, Pcnx4, Pcp2, Pde1a, Pde4d, Pdhx, Pdpk1, Pelp1, Pgbd5, Phip, Phtf1, Pierce2, Pik3cb, Pin4, Pitx1, Pkm, Pla2g2e, Plagl1,
Plce1, Plxdc2, Pnn, Podnl1, Ppef1, Ppip5k1, Ppp1r1b, Ppp1r9a, Prkar1a, Prl, Prr5, Prrc2b, Prss56, Prtg, Psmg4, Ptcd3, Ptpra, Qtrt2, Rabgap1l, Raet1d, Raet1e, Rap1b, Rasgrf1, Rbbp8, Rexo5,
Rgs17, Rgs2, Rgs3, Rims1, Ripk3, Rnase9, Rnf125, Rnf212b, Robo2, Rps6ka6, Rrh, Rsf1, Rxylt1, Samsn1, Satb2, Scaf4, Sco1, Sel1l3, Sema3d, Serf1, Serpina5, Serpina9, Serpinb3a, Serpinb3b, Serpinb3c,
Serpinb3d, Serping1, Sfxn1, Sgk2, Sgsh, Shox2, Shroom2, Sipa1l1, Sirt2, Slc12a5, Slc15a5, Slc26a5, Slc27a3, Slc34a1, Slc35b4, Slc40a1, Slc4a4, Slc6a5, Slco1b2, Slitrk5, Slu7, Smchd1, Snrnp40, Snx3, Sorbs2,
Sox6, Spag6l, Spen, Srgap2, Srsf5, St7, Stag3, Stk25, Stk32c, Stox2, Stra8, Sytl5, Taar9, Taf11, Taf9, Tagln2, Tanc1, Tas2r130, Tbc1d2b, Tbck, Tbr1, Tes, Tex38, Tex56, Thyn1,
Tirap, Tktl1, Tle4, Tmed5, Tmem217, Tmem232, Tmem267, Tmod3, Tnrc6c, Togaram2, Tpbg, Tra2a, Trip11, Trps1, Ttc36, Tub, Txk, Uba3, Uba6, Ubap2l, Ube2d3, Ubr4, Usp3, Usp45, Vcam1,
Veph1, Vil1, Vim, Vps33b, Vsig8, Xrn2, Ythdc1, Zc3h13, Zfand5, Zfp213, Zfp365, Zfp428, Zfp511, Zfp608, Zfp638, Zfp655, Zfp672, Zfp691, Zhx3, Zranb1
